# PKHD1L1

Organism: Homo sapiens
Source: Enrichr library Enrichr Submissions TF-Gene Coocurrence
Set type: genes that most often occur with a transcription factor in gene lists submitted by users
Resource: http://amp.pharm.mssm.edu/Enrichr

Genes (299):
IGFBP6 CCDC80 CCN2 CDH11 EBF1 CFH NOL6 HECA CYP1B1 F5 RYR3 SPARCL1 KLF4 PTPRB AURKB CD38 DOCK10 FBN2 INMT MMRN1 ANK3 PIP5K1B CFD SCARA5 GPM6A
THSD7A FOS PXDN FOSB TNXB CDH19 ATF3 COLEC11 NCOA3 SOX6 MGLL LRP2 ITPR1 PRUNE2 BCHE SGK3 LAMA5 THBS1 SYNE1 ACACB IGFBP3 PGM5 SLIT2 DLC1 DNAH11
GHR SGK1 DST LRRK2 CA3 KDR TENM4 GBP4 S100A9 CA2 STEAP4 CACNA1E CTTNBP2 OSER1 CENPF SYNE3 SLC39A8 KIT PDZD2 COL18A1 HOOK2 MRTFA SPTB CLU IL33
EGR1 LRIG1 FABP4 SFRP2 ADAMTS1 CSMD3 MLF2 LAMA2 IGF1 SLC40A1 SCN3A OLR1 COL5A1 COL12A1 ANK2 SCN7A ABCB1 ITGB3 TSPAN8 TNS1 SMOC2 DYSF VNN1 RGS2 FRAS1
EDNRB ASPM KIF26B FAM107A PTPRC HMCN1 SERPINB8 ITGAM DSP F13A1 PCLO EFEMP1 FN1 VWF TTN COL6A6 ISG20 HOOK1 CPAMD8 PSMA7 SULF1 CP SLC4A4 PTGIS CD200R1
EPHA3 SEMA3A MYH11 GUCY1A1 COL3A1 THBD SLIT3 CUBN ALDH1A1 ABLIM3 RUNX1T1 PCSK6 CSMD1 ERBB4 IQGAP2 CHD6 RSAD2 ANXA1 VCAN IGFBP5 MYO1D AGTR1 CXCL10 SPTA1 LGALS12
LIFR FBLN5 PPL BTF3P11 CHRDL1 RYR2 ADGRD1 SAMD9L LPL NEB SYNPO2 PTPRD LCN2 PRELP NPNT SYNE2 PTGS2 CD163 HPGD TGFBI ZFPM2 VSIG2 TG COL6A3 ABCA6
TXNIP XK CPA4 FGL2 C3 FLNC SERPINE1 RYR1 LRP1B LTBP1 SLPI ALDH1A2 PCDH15 FAT4 TIMP3 FCGBP NRXN1 GNG11 SH3TC2 PTP4A3 RGS18 FANCA POLR2D GPNMB FHL1
LTF SVEP1 DMD NID1 PRKAR2B CADPS2 PROS1 RRM2 ANGPTL1 PCDHB16 COL11A1 MFAP4 DPP4 RELN CELSR1 PRKCSH ATP2B4 PLXNA4 DDR2 IL33R JCHAIN TNC CEBPD FBN1 SEMA5A
AHNAK MGP LGALSL SPP1 ITGA8 NID2 FADS1 CDH23 FREM2 IGSF10 FGFR1 CD36 LUM LOXL2 ZBTB16 SLC24A3 OBSCN DCN SELP S100A8 PDK4 SLC14A1 COL1A2 BHLHE40 LYVE1
CRISPLD2 ABCA13 FBLN2 COL24A1 POSTN MUC16 CCDC141 SNCA TRPM2 ITGB4 SEMA3D COL1A1 HOOK3 TMOD1 DPYSL2 LPAR1 PRG2 SEMA3C PTGS1 ANK1 ADGRV1 AOX1 CAVIN2 MATN2 CXCL12
TOP2A DLG2 EGR2 MYLK AQP1 DPT PAEP ABI3BP MTUS1 PREX2 PMEL VCAM1 MKI67 FLT3 TENT5C COL14A1 TINAGL1 FMO4 ENPP2 MAMDC2 ANGPT1 SORBS2 OGN AKAP12
